Organism: Homo sapiens
Source: Enrichr library PhenGenI Association 2021
Set type: genes mapped to variants associated with a trait
Resource: https://www.ncbi.nlm.nih.gov/gap/phegeni

Genes (27):
- SORBS2 (sorbin and SH3 domain containing 2)
- RPL6P17 (ribosomal protein L6 pseudogene 17)
- ATXN7L1 (ataxin 7 like 1)
- MINAR2 (membrane integral NOTCH2 associated receptor 2)
- PCSK7 (proprotein convertase subtilisin/kexin type 7)
- TPM3P2 (tropomyosin 3 pseudogene 2)
- SLC25A37 (solute carrier family 25 member 37)
- SGCZ (sarcoglycan zeta)
- CHSY3 (chondroitin sulfate synthase 3)
- SKP2 (S-phase kinase associated protein 2)
- CHMP4B (charged multivesicular body protein 4B)
- SIDT2 (SID1 transmembrane family member 2)
- ZNF423 (zinc finger protein 423)
- LINC01108 (long independently transcribed non-coding RNA 1108)
- SIK3 (SIK family kinase 3)
- C8orf48 (chromosome 8 open reading frame 48)
- SLC17A3 (solute carrier family 17 member 3)
- LINGO2 (leucine rich repeat and Ig domain containing 2)
- SOX5 (SRY-box transcription factor 5)
- SLC17A1 (solute carrier family 17 member 1)
- TMPRSS6 (transmembrane serine protease 6)
- PAFAH1B2 (platelet activating factor acetylhydrolase 1b catalytic subunit 2)
- ENTPD4 (ectonucleoside triphosphate diphosphohydrolase 4)
- ROR2 (ROR family WNT receptor 2)
- B4GALT4 (beta-1,4-galactosyltransferase 4)
- CTXND1 (cortexin domain containing 1)
- RPS27P19 (ribosomal protein S27 pseudogene 19)

Set: Receptors, Transferrin
